Organism: Homo sapiens
Source: Harmonizome dataset GO Biological Process Annotations 2025
Set type: biological process
Association: gene-biological process associations from curated gene annotations
Measurement: association by literature curation

Genes (9):
- AQP8 (aquaporin 8)
- HCN2 (hyperpolarization activated cyclic nucleotide gated potassium and sodium channel 2)
- MINDY4 (MINDY lysine 48 deubiquitinase 4)
- RHAG (Rh associated glycoprotein)
- RHBG (Rh family B glycoprotein)
- RHCE (Rh blood group CcEe antigens)
- RHCG (Rh family C glycoprotein)
- RHD (Rh blood group D antigen)
- SLC12A2 (solute carrier family 12 member 2)

Gene set: ammonium transmembrane transport
The directed movement of ammonium across a membrane by means of some agent such as a transporter or pore. Ammonium is the cation NH4+. (Gene Ontology, GO_0072488)
Link: http://amigo.geneontology.org/amigo/term/GO:0072488
